Organism: Caenorhabditis elegans
Source: WormEnrichr library RNAi Phenotypes WormBase 2018
Set type: genes associated with a phenotype

Genes (138):
him-14, mec-12, air-2, rpn-6.1, tba-1, zipt-7.1, dut-1, hsp-3, mlt-2, zen-4, hmg-3, orc-1, rpn-7, kle-2, syf-1, tbb-1, ubc-7, egl-5, hlh-3, T07C4.3, nhr-61, let-716, tlk-1, gon-1, pha-4,
lam-2, icd-2, uaf-1, him-1, sas-5, rps-29, rap-1, ggtb-1, F55F8.3, F54D1.6, cyd-1, tin-9.2, ceh-6, rbm-22, F20D6.11, spp-1, xrn-2, bar-1, epi-1, baf-1, nath-10, rps-21, let-526, mtr-4, pold-2,
exos-4.1, mog-4, hsp-1, icp-1, snap-1, rpa-1, cyl-1, mig-6, prp-9, gpr-2, nog-1, B0280.17, sna-2, npp-9, rpb-7, cct-5, cdk-1, rho-1, gpr-1, ben-1, F10E9.5, utp-14, cct-3, spd-2, smo-1,
tba-2, mig-38, nos-2, tba-4, cpf-2, rpc-1, ZC434.4, Y39G10AR.9, unc-60, unc-112, cbp-3, K09C8.2, mcm-3, Y54E10A.10, hda-1, cbp-1, sec-11, mfap-1, ZK899.2, pxf-1, F27C1.3, maph-1.1, tpxl-1, rps-28, F30A10.9,
hlh-12, elac-2, tag-335, C43H6.4, fkh-6, cbp-2, gbf-1, tbb-2, gei-4, sys-1, let-92, K12H4.3, aex-5, W03F8.4, cpsf-4, F10E9.4, F19B6.1, lin-29, cct-1, yars-2, smc-3, cyb-3, snu-66, stn-1, klf-3,
ptpn-22, Y45F10D.7, hcp-6, aat-4, rpac-19, unc-73, cdc-25.2, ify-1, him-4, rbmx-2, hmg-4, pop-1, tln-1

Set: male somatic gonad development variant WBPhenotype:0002188
